termination of G protein-coupled receptor signaling pathway
Mus musculus, Gene Ontology annotations

The signaling process in which G protein-coupled receptor signaling is brought to an end. For example, through the action of GTPase-activating proteins (GAPs) that act to accelerate hydrolysis of GTP to GDP on G-alpha proteins, thereby terminating the transduced signal.

Identifier: GO:0038032
Synonyms: termination of G-protein coupled receptor signaling pathway; termination of G-protein coupled receptor signalling pathway; termination of GPCR signaling pathway
Parent terms: is a termination of signal transduction; is a negative regulation of G protein-coupled receptor signaling pathway
Aspect: biological process
Evidence codes: ISO sequence orthology

Genes annotated directly (1):
- Rgs12 (regulator of G-protein signaling 12): involved in, ISO
